Transcription factor: MYB108 (AT3G06490)
Species: Arabidopsis thaliana
Database: AGRIS AtRegNet

DAP-seq targets, PMID 27203113 (1909):
AAE12, AAE16, AAP4, AAP5, AARE, ABCB24, ABCG16, ABCG20, ABCG23, ABCG32, ABCG6, ABCI13, ABIL2, ACA10, ACA11, ACAT2, ACBP6, ACD6, ACLA-2, ACR7, ACS6, ACS8, ACT12, ADC1, ADF5,
ADT6, AFP3, AGL20, AGL26, AGL34, AGL79, AGL81, AGO1, AGP23, AIB, AIP2, AKR2B, AL2, ALDH3H1, ALG10, AMT1;2, ANAC026, ANN6, ANTR2, AOAT2, AOP3, APR1, APT4, APY1, ARA4,
ARF12, ARF20, arpc2b, ARR6, ARR9, ArRABA1h, ASB1, ASE1, AT-HF, AT1G01570, AT1G01980, AT1G02080, AT1G02391, AT1G03140, AT1G03610, AT1G05150, AT1G05170, AT1G05270, AT1G05280, AT1G05290, AT1G05370, AT1G05450, AT1G06340, AT1G06550, AT1G06640,
AT1G06645, AT1G06650, AT1G07210, AT1G07220, AT1G07270, AT1G07615, AT1G07680, AT1G10140, AT1G10150, AT1G10410, AT1G10419, AT1G10440, AT1G10747, AT1G10800, AT1G11370, AT1G11440, AT1G12000, AT1G12211, AT1G12244, AT1G12330, AT1G12423, AT1G13940, AT1G14040, AT1G14270, AT1G14590,
AT1G14600, AT1G14670, AT1G15002, AT1G15120, AT1G15190, AT1G15370, AT1G16770, AT1G17277, AT1G17430, AT1G17450, AT1G18130, AT1G18550, AT1G18720, AT1G19230, AT1G19840, AT1G20310, AT1G20460, AT1G20640, AT1G20910, AT1G21140, AT1G21440, AT1G21490, AT1G21530, AT1G21800, AT1G22040,
AT1G22180, AT1G22410, AT1G22540, AT1G22600, AT1G22900, AT1G23040, AT1G23052, AT1G23390, AT1G23450, AT1G23500, AT1G23620, AT1G23910, AT1G23990, AT1G24140, AT1G24560, AT1G26370, AT1G26640, AT1G26911, AT1G26921, AT1G27100, AT1G27120, AT1G27200, AT1G27420, AT1G27695, AT1G28100,
AT1G28410, AT1G28570, AT1G28640, AT1G29090, AT1G29240, AT1G29290, AT1G29630, AT1G30080, AT1G30090, AT1G30130, AT1G30320, AT1G30430, AT1G30590, AT1G30660, AT1G30920, AT1G31050, AT1G31400, AT1G31440, AT1G31690, AT1G31720, AT1G32280, AT1G32760, AT1G32920, AT1G32928, AT1G33110,
AT1G33230, AT1G33265, AT1G33480, AT1G33530, AT1G33600, AT1G33910, AT1G34418, AT1G34545, AT1G34640, AT1G35180, AT1G35186, AT1G35220, AT1G35333, AT1G35420, AT1G35890, AT1G36070, AT1G36320, AT1G36420, AT1G36570, AT1G36950, AT1G36970, AT1G36990, AT1G41770, AT1G42110, AT1G42430,
AT1G42460, AT1G42480, AT1G42490, AT1G43030, AT1G43260, AT1G43835, AT1G43860, AT1G44000, AT1G44224, AT1G44414, AT1G44542, AT1G44790, AT1G44970, AT1G45229, AT1G45231, AT1G46552, AT1G47330, AT1G47460, AT1G47530, AT1G47940, AT1G48090, AT1G48325, AT1G48460, AT1G48680, AT1G48745,
AT1G49200, AT1G49260, AT1G49580, AT1G49990, AT1G50050, AT1G50650, AT1G50740, AT1G50750, AT1G51160, AT1G51310, AT1G51320, AT1G51745, AT1G51840, AT1G51970, AT1G52070, AT1G52347, AT1G52620, AT1G52780, AT1G52820, AT1G52825, AT1G52905, AT1G53550, AT1G54215, AT1G54430, AT1G54850,
AT1G54890, AT1G54955, AT1G55760, AT1G56045, AT1G56140, AT1G56233, AT1G56242, AT1G56470, AT1G56480, AT1G56490, AT1G56640, AT1G56670, AT1G57660, AT1G57790, AT1G58060, AT1G58110, AT1G58310, AT1G59453, AT1G59970, AT1G60060, AT1G60095, AT1G60400, AT1G60410, AT1G60480, AT1G61060,
AT1G61490, AT1G61670, AT1G61740, AT1G61890, AT1G61960, AT1G62305, AT1G62350, AT1G62520, AT1G62863, AT1G63070, AT1G63230, AT1G63300, AT1G63480, AT1G64180, AT1G64680, AT1G66130, AT1G66475, AT1G66540, AT1G67025, AT1G67250, AT1G67340, AT1G67350, AT1G67455, AT1G67635, AT1G67700,
AT1G67865, AT1G67900, AT1G68030, AT1G68400, AT1G68568, AT1G68710, AT1G68845, AT1G68920, AT1G69030, AT1G69170, AT1G69860, AT1G69890, AT1G69990, AT1G70400, AT1G70420, AT1G70570, AT1G70900, AT1G71000, AT1G71710, AT1G71870, AT1G72141, AT1G72240, AT1G72250, AT1G72420, AT1G72430,
AT1G72500, AT1G72820, AT1G73066, AT1G73350, AT1G73760, AT1G73860, AT1G74640, AT1G74820, AT1G74940, AT1G75261, AT1G75290, AT1G75370, AT1G76065, AT1G76170, AT1G76270, AT1G76550, AT1G76878, AT1G77122, AT1G77520, AT1G77620, AT1G78030, AT1G78110, AT1G78922, AT1G79170, AT1G79480,
AT1G79640, AT1G79710, AT1G80120, AT1G80380, AT1G80745, AT2G01010, AT2G01023, AT2G01422, AT2G01460, AT2G01600, AT2G01818, AT2G03490, AT2G03560, AT2G03955, AT2G03980, AT2G04495, AT2G04590, AT2G05060, AT2G05340, AT2G05420, AT2G05590, AT2G05670, AT2G05800, AT2G05812, AT2G05830,
AT2G05920, AT2G06000, AT2G06660, AT2G07150, AT2G07420, AT2G08986, AT2G09860, AT2G10020, AT2G10830, AT2G11135, AT2G11140, AT2G11462, AT2G11610, AT2G11670, AT2G11690, AT2G12640, AT2G14110, AT2G14290, AT2G14400, AT2G14460, AT2G14860, AT2G14870, AT2G14950, AT2G15440, AT2G15590,
AT2G16225, AT2G16586, AT2G16630, AT2G16710, AT2G16870, AT2G16895, AT2G16990, AT2G17055, AT2G17490, AT2G18110, AT2G18150, AT2G18193, AT2G18196, AT2G18465, AT2G18530, AT2G18540, AT2G18560, AT2G18721, AT2G18890, AT2G19180, AT2G19200, AT2G19385, AT2G19893, AT2G19910, AT2G20921,
AT2G21430, AT2G21500, AT2G21990, AT2G22088, AT2G22335, AT2G22530, AT2G22610, AT2G22900, AT2G22930, AT2G23450, AT2G23540, AT2G23690, AT2G23840, AT2G24580, AT2G24625, AT2G24645, AT2G24760, AT2G24834, AT2G25052, AT2G25150, AT2G25530, AT2G26340, AT2G26690, AT2G26720, AT2G26750,
AT2G27680, AT2G27770, AT2G27830, AT2G27900, AT2G27940, AT2G28080, AT2G28426, AT2G28450, AT2G28680, AT2G29040, AT2G29220, AT2G29340, AT2G29600, AT2G29710, AT2G29770, AT2G29790, AT2G30032, AT2G30050, AT2G30090, AT2G30120, AT2G30350, AT2G30660, AT2G30680, AT2G30720, AT2G31141,
AT2G31210, AT2G31730, AT2G32430, AT2G32500, AT2G32870, AT2G33175, AT2G33509, AT2G33520, AT2G33680, AT2G33705, AT2G33710, AT2G34190, AT2G34357, AT2G34590, AT2G34760, AT2G35070, AT2G35490, AT2G35585, AT2G35590, AT2G35850, AT2G36280, AT2G36290, AT2G36402, AT2G36430, AT2G36770,
AT2G36950, AT2G37130, AT2G37200, AT2G37290, AT2G37478, AT2G37480, AT2G37510, AT2G38152, AT2G38240, AT2G38250, AT2G38350, AT2G38780, AT2G38823, AT2G39520, AT2G39750, AT2G39805, AT2G40004, AT2G40008, AT2G40070, AT2G40116, AT2G40290, AT2G40680, AT2G41170, AT2G41415, AT2G41473,
AT2G41600, AT2G41640, AT2G42310, AT2G42835, AT2G43830, AT2G43871, AT2G44130, AT2G44280, AT2G44430, AT2G44640, AT2G44940, AT2G45685, AT2G46060, AT2G46535, AT2G46550, AT2G47500, AT3G01300, AT3G01760, AT3G02280, AT3G02430, AT3G02530, AT3G02750, AT3G02880, AT3G02890, AT3G03440,
AT3G03590, AT3G03610, AT3G03700, AT3G03776, AT3G04540, AT3G04715, AT3G05050, AT3G05390, AT3G05425, AT3G05460, AT3G05640, AT3G05858, AT3G06320, AT3G06390, AT3G06440, AT3G06620, AT3G06750, AT3G07090, AT3G07500, AT3G07620, AT3G07910, AT3G08790, AT3G09010, AT3G09032, AT3G09375,
AT3G09450, AT3G09630, AT3G09980, AT3G10290, AT3G10320, AT3G10350, AT3G10880, AT3G10986, AT3G11100, AT3G11150, AT3G11490, AT3G11690, AT3G12965, AT3G12970, AT3G13370, AT3G13580, AT3G13660, AT3G13760, AT3G14172, AT3G14395, AT3G14410, AT3G14560, AT3G14890, AT3G14960, AT3G15070,
AT3G15080, AT3G15220, AT3G15300, AT3G15600, AT3G15700, AT3G15970, AT3G16880, AT3G17130, AT3G17570, AT3G17580, AT3G18250, AT3G18560, AT3G19080, AT3G19370, AT3G19910, AT3G19970, AT3G20557, AT3G20760, AT3G21330, AT3G21340, AT3G21755, AT3G21900, AT3G22121, AT3G22142, AT3G22160,
AT3G22180, AT3G22183, AT3G22810, AT3G22910, AT3G22961, AT3G23160, AT3G23245, AT3G24465, AT3G25150, AT3G25870, AT3G25960, AT3G26250, AT3G26630, AT3G26730, AT3G26775, AT3G27180, AT3G27200, AT3G27270, AT3G27500, AT3G27809, AT3G27965, AT3G28220, AT3G28260, AT3G28420, AT3G28480,
AT3G28550, AT3G28915, AT3G28918, AT3G29010, AT3G29170, AT3G29180, AT3G29431, AT3G29630, AT3G29633, AT3G29634, AT3G29640, AT3G29781, AT3G29820, AT3G30110, AT3G30122, AT3G30245, AT3G30250, AT3G30280, AT3G30370, AT3G30400, AT3G30708, AT3G30755, AT3G30768, AT3G30841, AT3G31422,
AT3G32050, AT3G32135, AT3G33055, AT3G33058, AT3G33103, AT3G33169, AT3G33205, AT3G41762, AT3G41768, AT3G41979, AT3G42180, AT3G42240, AT3G42433, AT3G42628, AT3G43623, AT3G43880, AT3G44093, AT3G44262, AT3G44330, AT3G44440, AT3G44450, AT3G44630, AT3G44850, AT3G45040, AT3G45220,
AT3G45230, AT3G45570, AT3G45620, AT3G45770, AT3G45840, AT3G46600, AT3G46960, AT3G47342, AT3G47400, AT3G47850, AT3G48120, AT3G48180, AT3G48185, AT3G48510, AT3G48675, AT3G48840, AT3G48860, AT3G49200, AT3G49440, AT3G49832, AT3G49930, AT3G50040, AT3G50320, AT3G50350, AT3G50620,
AT3G50690, AT3G50764, AT3G50810, AT3G51400, AT3G51660, AT3G51670, AT3G51750, AT3G52072, AT3G52900, AT3G53611, AT3G53960, AT3G54200, AT3G54250, AT3G54450, AT3G54800, AT3G54910, AT3G54940, AT3G54970, AT3G55180, AT3G55470, AT3G55672, AT3G55700, AT3G55720, AT3G55870, AT3G55940,
AT3G56180, AT3G57200, AT3G57460, AT3G57540, AT3G57590, AT3G57890, AT3G57950, AT3G57960, AT3G58060, AT3G58220, AT3G58330, AT3G59300, AT3G59630, AT3G59850, AT3G60245, AT3G60340, AT3G60540, AT3G60780, AT3G61113, AT3G61320, AT3G61723, AT3G61825, AT3G62310, AT3G62520, AT4G00695,
AT4G00750, AT4G00880, AT4G00910, AT4G00920, AT4G01530, AT4G01671, AT4G01730, AT4G01897, AT4G01920, AT4G02465, AT4G03380, AT4G03410, AT4G03420, AT4G03732, AT4G03820, AT4G03827, AT4G03876, AT4G03950, AT4G04010, AT4G04077, AT4G04495, AT4G04601, AT4G05460, AT4G05490, AT4G05510,
AT4G05581, AT4G05585, AT4G06477, AT4G06533, AT4G06598, AT4G06599, AT4G06648, AT4G06650, AT4G06700, AT4G06702, AT4G06708, AT4G06752, AT4G07935, AT4G08032, AT4G08033, AT4G08094, AT4G08134, AT4G08160, AT4G08210, AT4G08230, AT4G08485, AT4G08510, AT4G08695, AT4G08895, AT4G08967,
AT4G09452, AT4G09462, AT4G09760, AT4G09810, AT4G09860, AT4G10430, AT4G10507, AT4G10510, AT4G10603, AT4G11030, AT4G11211, AT4G11393, AT4G12090, AT4G12380, AT4G12690, AT4G12950, AT4G13100, AT4G13120, AT4G13215, AT4G13470, AT4G13710, AT4G13760, AT4G13860, AT4G14120, AT4G14160,
AT4G14190, AT4G14368, AT4G15020, AT4G15450, AT4G15890, AT4G16146, AT4G16150, AT4G16155, AT4G16530, AT4G16630, AT4G16695, AT4G16830, AT4G17420, AT4G17483, AT4G17680, AT4G17900, AT4G18425, AT4G18670, AT4G19160, AT4G19370, AT4G19420, AT4G19590, AT4G19645, AT4G20300, AT4G20730,
AT4G21105, AT4G21323, AT4G21520, AT4G21620, AT4G21630, AT4G21650, AT4G22030, AT4G22233, AT4G22320, AT4G22390, AT4G22485, AT4G22545, AT4G22620, AT4G22870, AT4G23500, AT4G23820, AT4G24070, AT4G24130, AT4G24380, AT4G25030, AT4G25320, AT4G25885, AT4G26290, AT4G26680, AT4G26940,
AT4G26950, AT4G27570, AT4G27597, AT4G27700, AT4G28000, AT4G28340, AT4G28780, AT4G29240, AT4G29450, AT4G29905, AT4G29930, AT4G29970, AT4G30170, AT4G30470, AT4G31320, AT4G31830, AT4G32110, AT4G32285, AT4G32295, AT4G32360, AT4G32950, AT4G33080, AT4G33700, AT4G33810, AT4G33820,
AT4G33865, AT4G33905, AT4G33910, AT4G34750, AT4G34760, AT4G35080, AT4G35589, AT4G35980, AT4G36210, AT4G36420, AT4G36550, AT4G37290, AT4G37295, AT4G37483, AT4G37520, AT4G38250, AT4G38370, AT4G39470, AT4G39795, AT4G39952, AT4G39970, AT4G40011, AT4G40040, AT59, AT5G01225,
AT5G02590, AT5G02890, AT5G03120, AT5G03250, AT5G03320, AT5G03640, AT5G03970, AT5G04090, AT5G04750, AT5G04885, AT5G05140, AT5G05820, AT5G06043, AT5G06278, AT5G06730, AT5G06750, AT5G07020, AT5G07400, AT5G07571, AT5G07670, AT5G07675, AT5G09840, AT5G09960, AT5G10160, AT5G10410,
AT5G10980, AT5G11400, AT5G11460, AT5G11560, AT5G11600, AT5G11660, AT5G11710, AT5G12270, AT5G12460, AT5G13181, AT5G13548, AT5G13660, AT5G14150, AT5G14360, AT5G14830, AT5G14860, AT5G15140, AT5G15200, AT5G15240, AT5G15790, AT5G16160, AT5G16240, AT5G16280, AT5G16550, AT5G16590,
AT5G16720, AT5G16740, AT5G17725, AT5G17750, AT5G17900, AT5G18720, AT5G18940, AT5G19030, AT5G19060, AT5G19090, AT5G19485, AT5G19670, AT5G19880, AT5G19970, AT5G21940, AT5G22080, AT5G22200, AT5G22620, AT5G23170, AT5G23212, AT5G23390, AT5G23680, AT5G23870, AT5G23920, AT5G23970,
AT5G24350, AT5G24430, AT5G24580, AT5G24610, AT5G24940, AT5G25270, AT5G25280, AT5G25820, AT5G25970, AT5G26220, AT5G26290, AT5G26620, AT5G26630, AT5G26690, AT5G26800, AT5G27330, AT5G27530, AT5G27603, AT5G27870, AT5G27889, AT5G27920, AT5G27930, AT5G27970, AT5G27980, AT5G28000,
AT5G28200, AT5G28250, AT5G28469, AT5G28470, AT5G28500, AT5G28515, AT5G28535, AT5G28570, AT5G28642, AT5G28824, AT5G28830, AT5G28880, AT5G31804, AT5G31821, AT5G32470, AT5G32619, AT5G32975, AT5G33260, AT5G33400, AT5G35111, AT5G35570, AT5G35690, AT5G35780, AT5G35860, AT5G35910,
AT5G35930, AT5G36300, AT5G36937, AT5G37170, AT5G37200, AT5G37320, AT5G37474, AT5G37476, AT5G37490, AT5G37620, AT5G37740, AT5G37790, AT5G37940, AT5G38240, AT5G38320, AT5G38340, AT5G38380, AT5G38600, AT5G38700, AT5G38720, AT5G38960, AT5G39220, AT5G39230, AT5G39520, AT5G39785,
AT5G40000, AT5G40070, AT5G40150, AT5G40340, AT5G40348, AT5G40630, AT5G40800, AT5G40900, AT5G41265, AT5G41420, AT5G41670, AT5G41690, AT5G41720, AT5G41780, AT5G41830, AT5G42010, AT5G42092, AT5G42223, AT5G42232, AT5G42591, AT5G42610, AT5G43100, AT5G43150, AT5G43310, AT5G43403,
AT5G43450, AT5G43530, AT5G43930, AT5G44060, AT5G44220, AT5G44290, AT5G44350, AT5G44360, AT5G44390, AT5G44400, AT5G44470, AT5G44568, AT5G44730, AT5G44973, AT5G45360, AT5G45670, AT5G45720, AT5G45760, AT5G45960, AT5G46115, AT5G46417, AT5G46910, AT5G47060, AT5G47510, AT5G47610,
AT5G47940, AT5G48530, AT5G48540, AT5G48550, AT5G49301, AT5G49334, AT5G49350, AT5G49665, AT5G50000, AT5G50020, AT5G50030, AT5G50111, AT5G50120, AT5G50450, AT5G50740, AT5G50801, AT5G50930, AT5G51055, AT5G51140, AT5G51260, AT5G51300, AT5G51390, AT5G51510, AT5G51740, AT5G52180,
AT5G52380, AT5G52890, AT5G53144, AT5G53220, AT5G53420, AT5G53451, AT5G53480, AT5G53500, AT5G53750, AT5G53930, AT5G54148, AT5G54240, AT5G54700, AT5G54830, AT5G55010, AT5G55896, AT5G56610, AT5G56747, AT5G56770, AT5G56840, AT5G56890, AT5G56940, AT5G57120, AT5G57250, AT5G58540,
AT5G58620, AT5G59050, AT5G59460, AT5G59900, AT5G60160, AT5G60310, AT5G60580, AT5G60700, AT5G60710, AT5G60940, AT5G61190, AT5G61300, AT5G61610, AT5G61865, AT5G62080, AT5G62350, AT5G63087, AT5G63340, AT5G63350, AT5G65030, AT5G65120, AT5G65130, AT5G65380, AT5G65470, AT5G65550,
AT5G65615, AT5G65960, AT5G66310, AT5G66550, AT5G66600, AT5G66650, AT5G66670, AT5G67200, AT5G67220, AT5G67411, AT5G67610, ATA1, ATE2F2, ATG2, ATG8C, ATHM2, ATL2, ATL4H, ATL8, ATM2, ATMPK13, ATMS1, ATO, ATPXG2, ATR2,
ATS3, ATSDI1, ATX2, AUG3, AUG5, AUX1, AXL, B ALPHA, BAG6, BAM2, BAM3, BAM5, BASS2, BBD1, BBX32, BBX8, BCDH BETA1, BCE2, BETA-OHASE 1, BETA-UP, BGLU3, BHLH32, BIM1, BPEp, BRG1,
BRG2, BRG3, BT2, BTF3, CAD6, CAD9, CAM8, Cand8, CAP1, CAX1, CAX3, CB5-B, CBL1, CCD1, CcdA, CCoAOMT1, CCS52A2, CDC2, CDEF1, CDKD1;1, CEL5, CESA2, CHR11, CID12, CID6,
CID9, CINV1, CIP7, CIPK12, CIPK18, CIPK19, CIPK5, CIPK7, CKB2, ckl10, CKL2, CKX2, CLE45, CLE6, CLPP4, CLT2, CM3, CML41, CMPG1, CMT3, CNGC1, CNGC10, COBL1, COL5, COP9,
COW1, CPK14, CPK15, CPK16, CPK23, CPK27, CRF3, CRK, CRK1, CRK42, CRLK1, CSLA02, CSLB06, CTF7, CW14, cwINV4, CWINV5, CYCB1;4, CYCJ18, CYP51G1, CYP702A3, CYP705A24, CYP707A1, CYP71B14, CYP721A1,
CYP72A14, CYP76C3, CYP76G1, CYP79A4P, CYP79F1, CYP81D5, CYP81F4, CYP83A1, CYP86A2, CYP86A4, CYP86A8, CYP96A11, CYP96A4, CYSC1, DAC, DAD1, DEG14, DEG3, DFL1, DGK4, DIN4, DIN9, DIR1, DiT2.2, DML3,
DMP7, DMS11, DOT1, DSEL, DSS1(V), DUT1, ECT1, ECT6, EIF2, EIF4G, emb1027, EMB1144, EMB1241, emb1273, emb1967, EMB2001, EMB2024, emb2735, EMB2745, EMB2775, EML1, EP1, EPF2, ERCC1, ERD15,
ERF110, ERO2, ESE3, ESP, EXL3, EXP3, EXPA11, EXPA5, EXPA8, EXPB1, EXPB5, FAB1C, FAD6, FANCM, FAP3, FAR4, FAR5, FAR8, FATB, FBA6, FBS2, FC2, FD3, FdC2, Fes1C,
FKBP12, FLA15, FLA17, FLC, FLS2, FMN/FHY, FP3, FRK1, FRO1, FRO3, FTM1, FUS9, G18F, G2484-1, GA20OX2, GA2OX2, GA2OX6, GAD4, GAMMA-TIP, GATA2, GATA3, GATL5, GDU5, GEA6, GH9B18,
GH9B8, GLIP4, GLYI4, GME, GolS10, GPAT5, GPAT7, GPT1, GPT2, GPX5, GR1, GSTF4, GSTL2, GT2, GTR2, GulLO3, GulLO6, GUN1, GUS3, HAT9, HB1, HB23, HB51, HCF152, HDA15,
HEXO3, HHP1, HHP2, HIPL2, HK5, HKL1, HKL3, HKT1, HMG, HMG1, HSL2, HSP81-2, HXK3, IAA15, IAA16, IAA7, IBS1, IDL5, ILA, ILL6, ILR3, IMPA-7, IMS2, IOS1, IP5PI,
IP5PII, IQD19, IQD22, IQD3, IREG3, IRX3, IWS1, JMT, KAB1, KAN2, KAT1, KAT5, KCS10, KEA1, KINESIN-13A, KNAT7, KRP2, KT1, LAC2, LACS4, LACS9, LAF1, LAX3, LAZ5, LBD1,
LBD11, LBD20, LBD37, LCBK1, LCR12, LCR27, LCR35, LCR49, Lhca6, LINC1, LINC2, LOG2, LOG5, LOX6, LPR1, LRB1, LRP1, LRX3, LUG, LUP5, LYK3, LysoPL2, MAKR2, MAPKKK18, MAPR3,
MC4, MCC1, MCM9, MED19A, MEE26, MEE27, MEE3, MEE48, MEE51, MEF21, MES6, Mfl1, MGP3, MIF2, MIOX1, MIR159a, MIR169b, MIR172e, MIR390a, MIR395c, MIR396b, MIR845b, MKK3, ML1, MLO1,
MLS, MMT, MPK1, MPK9, MRH1, MRN1, MSH3, MSP2, MSS1, MT1C, MTHFR1, MTM1, MTO1, MUG3, MYB104, MYB119, MYB23, MYB3, MYB30, MYB32, MYB4, MYB42, MYB45, MYB49, MYB60,
MYB63, MYB7, MYB73, MYB84, MYC4, MYR2, NAC001, NAC004, NAC076, NAC090, NAC3, NADK3, NAP1;4, NAPRT1, NCED9, NDT2, NET1B, NF-YA3, NF-YA6, NGA1, NGA2, NIA2, NIP4;2, NIT1, NPGR2,
NPSN13, NQR, NRT2.6, NSH4, NSH5, NSL1, NSP2, NST-K1, NTT, NUDT18, NUDT20, NUDT24, NUDT4, NUDT5, NUDT8, OPR2, OPT7, ORC5, OTS2, PA2, PAD4, PAL1, PAL4, PANK2, PAP2,
PAP22, PAP24, PAP7, PBP1, PDE334, PDF1A, PDLP3, PELPK2, PEN1, PEN2, PEN3, PES1, PEX22, PEX3-1, PFD1, PGM2, PGR5, PGSIP4, PHI-1, PHOT1, Phox3, PHT1;3, PHT1;4, PIN1, PIP1;4,
PIP2;5, PIRL2, PK1B, PLC1, PLP9, PMEPCRF, PMT5, PMT6, PNT1, POB1, POLD2, POM1, PP2-A13, PP2-B14, PP2-B15, PPCK1, PPX2, PRAF1, PRB1, PRHA, PRK4, PROPEP3, PRS, PRX52, PSBP-1,
PSL4, PSRP6, PTAC18, PTR6, PUB24, PUCHI, PUM10, PUM11, PUP16, PUP8, PUX4, PYR1, QRT3, QSOX2, QUL1, QWRF8, RAB1A, RABG1, RABG3B, RALF1, RAV1, RBL5, RBOH F, RBOHD, RD21A,
RECQSIM, REV1, RGD3, RGTB2, RHA1A, RIE1, RING1B, RIP2, RIP3, ROPGEF5, ROT3, RPB5D, RPE, RPL21C, RPSAb, RRA1, RRA2, RS41, RTFL10, RTFL15, RTFL21, RUP1, RVE1, RWP1, SAB,
SAD2, SAP130b, SAUR21, SCL3, SCP2, scpl25, SCPL45, SCRL15, SCRL21, SDG2, SEC15B, SEOR1, SEP2, SERAT1;1, SGR9, SHN2, SIEL, SIP1, SIP2, SIS3, SK1, SKD1, SKP1, sks15, sks5,
SLAH3, SLP3, SNOR77, SON1, SP1L4, SP1L5, SPCH, SPK1, SPL11, SPS2, SQP1, SRO3, SRR1, STY17, SUB, SUC1, SULTR1;2, SULTR3;1, SUP, SVB, SVR1, SWEET14, SWEET3, SWEET9, SYP132,
SYTD, TAT7, TBL16, TBL45, TBL7, TCP12, TCP15, TCP9, TCX2, TDF1, TEM1, TET14, TET16, THA2, THFS, THO5, TIC, Tic20-IV, Tic62, TIF3H1, TIM, TIM44-2, TINY2, TIP2, TLP1,
TLP18.3, TMO6, TOC1, TPP, TPPB, TPPD, TPPH, TPPI, TPR1, TPR2, TPR7, TPR8, TPX2, TRFL2, TRM11, TRM28, TRN1, TRO, TRX-M4, TRY, TSBtype2, TT2, TTN5, TUA3, TUB2,
ty2, UBC17, UBC23, UBC33, UCC2, UF3GT, UGE2, UGT73B2, UGT73B4, UGT73C6, UMAMIT1, UMAMIT12, UMAMIT2, UMAMIT36, UMAMIT41, UMAMIT47, UND, UPB1, UPL1, UTR2, UTR6, UVH3, UXS5, VAD1, VAMP723,
VAP27-2, VEL1, VEP1, VFB2, VIN3, VLN3, VSR6, WAV2, WAVH1, WNK2, WNK9, WRKY28, WRKY48, WRKY56, XEG113, XK-2, XPO1B, XRN4, XTH25, XTH3, XTH7, XYL1, YLS7, YUC2, YUC3,
YUC5, YUC8, YY1, ZAT6, ZF1, ZF2, ZFN2, ZPR3, ZWI
